ZFP3 (ZFP3 zinc finger protein)
Homo sapiens, ChEA3, Enrichr query co-occurrence library

Content: the 300 genes that most often appear with the factor in gene lists submitted for enrichment analysis

Co-occurring genes (299):
EGR1, NCOA3, AURKB, BHLHE40, LRIG1, FOS, PXDN, HOOK1, HHAT, TXNIP, PCDHB16, HOOK2, DDIT4, FZD9, PDPK1, CXCL10, KLF4, DPYSL2, PTP4A3, CHD6, XK, SERPINB8, SGK1, CTDSP2, GDF15,
BCL11B, BTG2, VSIG2, POPDC1, TINAGL1, CXCR4, SOCS2, CELSR1, MRTFA, CITED2, CCN2, SMIM29, BCL6, ITM2C, DDR2, ARID5B, DLEC1, RIPOR2, CADM1, ID2, TCF7L2, DUSP12, PKN1, HECA, PIGU,
ABCA1, FOSL2, NR3C1, MLF2, BCL11A, LPAR1, NIBAN1, MELTF, CHEK2, ENPP5, FEM1C, RGS2, NFIB, CADPS2, RNF144B, FBXO32, ARRDC4, POLR1G, PLPPR3, ABCB1, ID3, CYP1B1, TGFB2, PRKCSH, DHRS3,
SAMD9L, KLF9, DUSP4, PDK4, SESN3, SALL2, PLPP3, DUSP6, ARHGEF3, CCN1, KIT, KLF6, NR4A2, NFIA, COLEC11, ATF3, THBS1, ID1, SELENOP, CPA4, GBP2, JUN, EPAS1, COL5A1, S1PR1,
NT5E, ADM, ARHGAP42, NPPC, CAMK2N1, LGALSL, PBX1, TMCC3, KCTD12, EPHX1, RRAGD, SLC46A3, KLHL24, ATOSA, E2F2, SGK3, RETREG1, JUNB, TIMP3, MX1, CTSF, CDKN1A, VAV3, TENT5C, GNPDA1,
RHOB, SOCS3, PIK3R1, GADD45G, IRS2, SORL1, COL1A1, THRB, AMIGO2, CDC42EP3, LPL, HMOX1, CEBPD, IFIT1, CCND1, EGLN3, ARRDC3, VCAN, GHR, BACH2, VLDLR, TGFBR3, ZFP36, MAFB, CSRNP1,
NFIL3, CD74, ALDH1A1, NR4A1, CD44, MPPED2, PRNP, EFNA2, CXCL12, CREBRF, MECOM, TRAF3, TRIB2, PGF, EDN1, SATB1, NEURL1, DUSP5, FANCA, MEIS2, FGFR1, VIPR1, FAM117A, TTC9, CKB,
KLF10, MYC, RUNX1, C3, ACSL1, ZFP36L2, CD274, LHFPL3, EMP1, KLF2, TMEM229B, FKBP5, ISG20, BCL2, FGL2, PIK3IP1, ENC1, CD55, GADD45B, PRDM1, CA2, PDE4B, EFNB2, TAGLN, SYNE1,
FADS1, EGR2, NRCAM, ZBTB20, LIFR, LGALS1, ABAT, SLC40A1, IGFBP5, BHLHE41, NUPR1, ZFHX3, TGFBI, PLK2, IFIT2, BCAT1, SLFN5, LIMA1, BDH1, CCDC80, SLC47A1, ATP1B1, FOXO1, MGLL, CLU,
ABCG1, APCDD1, ABLIM1, LEF1, TNFAIP3, MAP3K1, IL6R, STAT1, PTGS1, CD36, MXD1, MTUS1, ACSF2, SOX9, ITGB8, GATD3, IFIT3, PLXDC2, BCL2L11, MEST, RAB30, CRISPLD2, RORA, STC2, GLIPR2,
PROM1, NR3C2, TSC22D3, ST8SIA4, INHBB, ZNF467, GPT2, ETS1, CGNL1, CSTB, YPEL2, IGFBP3, KCNJ2, LMO2, KLF3, RAPGEF5, CXADR, TNS1, SERPINE2, ITPKB, CTSK, PPARG, PPP1R3B, NFKBIZ, GPNMB,
SPOCK1, LPP, POLR2D, RASD1, SYNE3, EPHA4, CHAC1, NFATC2, CEBPA, H1-2, PPARGC1B, SORBS1, ANXA1, LRP4, FOSB, ULK2, TOB1, GMPR, PMAIP1, SYBU, FRY, DHX8, PHLDA1, SHISA2
